Set: PMC5629025-elife-27159-fig1-data1.xlsx-Direct AR Target genes-Common Up-Regulated Genes
Species: Homo sapiens
Database: Enrichr library Rummagene signatures
Study: PMC5629025
Set type: gene sets mined from supplementary tables of open-access papers
Resource: https://rummagene.com/

Labelled up (211):
ABCC1, ABCC4, ABHD2, ADAM7, ADAM9, ADPRM, AFF3, AGR2, AKAP1, AKAP12, ALPK3, ANGPT2, ARAP2, ARHGAP26, ASRGL1, ATAD2, ATP1A1, BCAP29, BEND4, C8orf44-SGK3, CAMKK2, CAP2, CAPZB, CARTPT, CCDC136,
CCDC141, CDC42EP3, CDK6, CENPN, CHRNA2, CNDP2, CNKSR2, CORO2A, CSGALNACT1, CTNNA2, CUX2, DHCR24, DLX1, DNAJB9, DNM1L, DOCK4, DOCK8, DUOX1, EDEM3, EFCAB12, ELAPOR2, ELK4, ELL2, ELOVL7, ENTREP1,
EPN2, ERN1, ERRFI1, FADS1, FAM110B, FAM174B, FASN, FBXO31, FGD4, FKBP5, FNBP1L, FRK, FRYL, FYRD1, FZD8, GADD45G, GLRX2, GOLGA4, GREB1, HEBP2, HERC3, HES6, HIPK2, HK1, HMGXB3,
HOMER2, HS3ST4, IGF1R, IL6R, IQGAP2, ITGAV, JAG1, KCNMA1, KCNN2, KCTD3, KDM4B, KDM7A, KIF5C, KLF15, KLHL29, KLK1, L3MBTL3, LACTB2, LAMA1, LDLRAD3, LIMCH1, LONRF1, LPAR3, MAP7D1, MAP9,
MAPK6, MBOAT2, MERTK, MICAL1, MKLN1, MLPH, MMAA, MOGAT2, MON1B, MPZL1, MTERF4, MTMR9, MTOR, MYBPC1, MYOF, NAT1, NAT2, NDRG1, NEDD4L, NFKBIA, NIPA2, NKX3-1, NNMT, NT5DC3, ODC1,
ORC5, OTULINL, PACS1, PARVA, PEA15, PGC, PHF8, PHLDB2, PIAS1, PIK3AP1, PLA2G5, PLPP1, PLPP6, PMEPA1, PPFIBP2, PPM1K, PPP1R15B, PRKCH, PSMD8, PTGER4, PYGB, RAB3B, RAB4A, RASSF3, RBM45,
RFX6, RHOBTB3, RHOU, SASH1, SCAP, SGK3, SHROOM3, SLC25A33, SLC30A7, SLC35F2, SLC38A1, SLC38A4, SLC41A1, SLC43A1, SMOX, SMS, SNX25, SPATA13, SPDEF, SPRYD7, SPSB1, SSR3, ST6GALNAC1, STARD13, STK39,
SWT1, SYNJ1, TBC1D1, TBC1D4, TBC1D8, TBX15, TEX2, TG, THRAP3, TMCC3, TMEM100, TMPRSS2, TNFAIP3, TNFAIP8, TNFRSF10A, TNFRSF10B, TNFRSF10C, TNFRSF10D, TPD52, TRIM36, TRPM8, TSKU, TSPYL2, TUT7, UGT2B10,
UGT2B11, UGT2B15, UGT2B17, UGT2B28, UGT2B4, UGT2B7, WIPI1, WWC1, ZNF385B, ZNF518B, ZNF652
